AML M5b
Homo sapiens, DisGeNET, all sources

UMLS: C2861614
Class: Neoplastic Process

Score below 0.1, mostly text-mined (6):
RUNX1 CREBBP IL6 KMT2A ARHGAP26 KAT6B
